Rab guanine nucleotide exchange factor complexes (RABGEF-C)
Drosophila melanogaster, FlyBase gene groups

Identifier: FBgg0000345
Parent terms: subgroup of Rab guanine nucleotide exchange factors (RABGEF)
Child terms with annotated genes: Mon1-ccz1 complex (MCC) (3); Trapp complexes (TRAPP) (13)

Mon1-ccz1 complex (MCC) (3):
Mon1, Ccz1, Bulli

Trapp complexes (TRAPP) (13):
Bet3 Bet5 brun CG11396 CG4953 CG9067 gry l(3)76BDm SIDL Trs20 Trs23 Trs31 Trs33
